Compound: Cdk4 Inhibitor
Species: Homo sapiens
Database: DSigDB
Evidence: kinase inhibitor profiling, RBC panel

Targets (8):
- CDK6 (cyclin dependent kinase 6): 12.17% of control activity at 0.5uM
- FLT3 (fms related receptor tyrosine kinase 3): 8.19% of control activity at 0.5uM
- IGF1R (insulin like growth factor 1 receptor): 14.96% of control activity at 0.5uM
- MAP3K11 (mitogen-activated protein kinase kinase kinase 11): 14.01% of control activity at 0.5uM
- MAP3K9 (mitogen-activated protein kinase kinase kinase 9): 7.57% of control activity at 0.5uM
- NUAK1 (NUAK family kinase 1): 14.26% of control activity at 0.5uM
- PIM1 (Pim-1 proto-oncogene, serine/threonine kinase): 8.84% of control activity at 0.5uM
- PIM3 (Pim-3 proto-oncogene, serine/threonine kinase): 4.69% of control activity at 0.5uM
